Organism: Homo sapiens
Source: miEAA, GO Annotations indirect mature

microRNAs (2):
hsa-miR-335-5p hsa-miR-106b-5p

microRNA set: regulation of early endosome to recycling endosome transport (GO:1902954)
